acute coronary syndrome; inflammation
Homo sapiens, Harmonizome dataset GAD Gene-Disease Associations

disease cluster belonging to disease group cardiovascular (Genetic Association Database)

Set type: disease
Association: gene-disease associations curated from genetic association studies
Measurement: genetic association by data aggregation from genome-wide association and other genetic association studies

Genes (17):
AGT, APOE, CRP, EDN1, ESR1, ESR2, IL18, KL, MMP1, MMP3, MMP9, PLA2G7, PON1, PTGS1, PTGS2, RETN, THBD
